Organism: Xenopus tropicalis
Source: Gene Ontology annotations
Aspect: biological process
Evidence codes: IBA biological aspect of ancestor; IGI genetic interaction; IMP mutant phenotype; ISS sequence or structural similarity

Genes annotated directly (8):
- foxb1 (forkhead box B1): acts upstream of or within, ISS
- reep4 (receptor accessory protein 4): acts upstream of or within, IMP PMID:17112317
- tbxt.2 (T-box transcription factor T gene 2): involved in, IBA
- tbxt (T-box transcription factor T): involved in, IBA
- tbx18 (T-box 18): involved in, IBA
- ppp2r3a (protein phosphatase 2 regulatory subunit B''alpha): acts upstream of or within, IGI with UniProtKB:Q06190 PMID:15687260 | involved in, IBA
- nkd1 (naked cuticle homolog 1): acts upstream of or within, IMP PMID:15687260
- padi2 (peptidyl arginine deiminase 2): acts upstream of or within, IMP PMID:17112317

Further genes annotated to more specific terms (3):
- mesp2 (mesoderm posterior bHLH transcription factor 2)
- mespa (mesoderm posterior homolog A)
- mespb (mesoderm posterior homolog B)

GO term: somitogenesis
The formation of mesodermal clusters that are arranged segmentally along the anterior posterior axis of an embryo.
Identifier: GO:0001756
Synonyms: formation of mesodermal clusters
Parent terms: is a anterior/posterior pattern specification; is a segmentation; is a anatomical structure formation involved in morphogenesis; part of chordate embryonic development; part of somite development
Child terms with annotated genes: somite rostral/caudal axis specification (3)
